GO term: transport vesicle membrane
Species: Bos taurus
Database: Gene Ontology annotations
Description: The lipid bilayer surrounding a transport vesicle.
Identifier: GO:0030658
Synonyms: constitutive secretory pathway transport vesicle membrane
Parent terms: is a cytoplasmic vesicle membrane; is a bounding membrane of organelle; part of transport vesicle
Child terms with annotated genes: ER to Golgi transport vesicle membrane (27); trans-Golgi network transport vesicle membrane (16); cytoplasmic side of transport vesicle membrane (1); exocytic vesicle membrane (82)
Aspect: cellular component
Evidence codes: IDA direct assay; IEA electronic annotation

Genes annotated directly (1):
- ECE2 (endothelin converting enzyme 2): located in, IDA PMID:12054617; IEA

Genes annotated directly: located in, IEA (32):
- A0AAA9S9T4
- CDC50A (cell division cycle 50 P4-ATPase accessory subunit A)
- CHGB (chromogranin B)
- CPE (carboxypeptidase E)
- DBH (dopamine beta-hydroxylase)
- ITPR1 (inositol 1,4,5-trisphosphate receptor type 1)
- ITPR2 (inositol 1,4,5-trisphosphate receptor type 2)
- ITPR3 (inositol 1,4,5-trisphosphate receptor type 3)
- KIF1A (kinesin family member 1A)
- KIF1B (kinesin family member 1B)
- PAM (peptidylglycine alpha-amidating monooxygenase)
- PTPRN (protein tyrosine phosphatase receptor type N)
- PTPRN2 (protein tyrosine phosphatase receptor type N2)
- RAB11FIP5 (RAB11 family interacting protein 5)
- RPH3AL (rabphilin 3A like (without C2 domains))
- SCG3 (secretogranin III)
- SCGN (secretagogin, EF-hand calcium binding protein)
- SLC18A2 (solute carrier family 18 member A2)
- SLC30A5 (solute carrier family 30 member 5)
- SLC30A8 (solute carrier family 30 member 8)
- SNTB2 (syntrophin beta 2)
- SORL1 (sortilin related receptor 1)
- SPRED2 (sprouty related EVH1 domain containing 2)
- SYT1 (synaptotagmin 1)
- SYT10 (synaptotagmin 10)
- SYT3 (synaptotagmin 3)
- SYT6 (synaptotagmin 6)
- SYT9 (synaptotagmin 9)
- SYTL4 (synaptotagmin like 4)
- TMED10 (transmembrane p24 trafficking protein 10)
- TMEM184A (transmembrane protein 184A)
- VAMP7 (vesicle associated membrane protein 7)

Further genes annotated to more specific terms (119):
- A0A3Q1LRT3
- AMPH (amphiphysin)
- AP1G1 (adaptor related protein complex 1 subunit gamma 1)
- AP1G2 (adaptor related protein complex 1 subunit gamma 2)
- AP1M1 (adaptor related protein complex 1 subunit mu 1)
- AP1M2 (adaptor related protein complex 1 subunit mu 2)
- AP1S1 (adaptor related protein complex 1 subunit sigma 1)
- AP1S2 (adaptor related protein complex 1 subunit sigma 2)
- AP1S3 (adaptor related protein complex 1 subunit sigma 3)
- AP2B1 (adaptor related protein complex 2 subunit beta 1)
- AP4B1 (adaptor related protein complex 4 subunit beta 1)
- ARPC2 (actin related protein 2/3 complex subunit 2)
- ATP2B1 (ATPase plasma membrane Ca2+ transporting 1)
- ATP6AP1 (ATPase H+ transporting accessory protein 1)
- ATP6AP2 (ATPase H+ transporting accessory protein 2)
- ATP6V0A1 (ATPase H+ transporting V0 subunit a1)
- ATP6V0C (ATPase H+ transporting V0 subunit c)
- ATP6V0E2 (ATPase H+ transporting V0 subunit e2)
- ATP6V1B2 (ATPase H+ transporting V1 subunit B2)
- ATP6V1C1 (ATPase H+ transporting V1 subunit C1)
- ATP6V1E1 (ATPase H+ transporting V1 subunit E1)
- ATP6V1F (ATPase H+ transporting V1 subunit F)
- ATP6V1G1 (ATPase H+ transporting V1 subunit G1)
- ATP6V1G2 (ATPase H+ transporting V1 subunit G2)
- ATP6V1G3 (ATPase H+ transporting V1 subunit G3)
- BORCS5 (BLOC-1 related complex subunit 5)
- CIDEB (cell death inducing DFFA like effector b)
- CLBA1 (clathrin binding box of aftiphilin containing 1)
- CLCN3 (chloride voltage-gated channel 3)
- CLTA (clathrin light chain A)
- CLTB (clathrin light chain B)
- CLTC (clathrin heavy chain)
- CPLX3 (complexin 3)
- DLG2 (discs large MAGUK scaffold protein 2)
- DNM1L (dynamin 1 like)
- DTNBP1 (dystrobrevin binding protein 1)
- E1B705
- F1MHU6
- G3MZB6
- GAPDH (glyceraldehyde-3-phosphate dehydrogenase)
- GOSR2 (golgi SNAP receptor complex member 2)
- GPR151 (G protein-coupled receptor 151)
- ICA1 (islet cell autoantigen 1)
- KLHL12 (kelch like family member 12)
- LAMP5 (lysosomal associated membrane protein family member 5)
- LRRK2 (leucine rich repeat kinase 2)
- MCTP1 (multiple C2 and transmembrane domain containing 1)
- MCTP2 (multiple C2 and transmembrane domain containing 2)
- OTOF (otoferlin)
- PDCD6 (programmed cell death 6)
- PEF1 (penta-EF-hand domain containing 1)
- PHAF1 (phagosome assembly factor 1)
- PRRT1 (proline rich transmembrane protein 1)
- PTPRS (protein tyrosine phosphatase receptor type S)
- RAB11B (RAB11B, member RAS oncogene family)
- RAB26 (RAB26, member RAS oncogene family)
- RAB3A (RAB3A, member RAS oncogene family)
- RAB5A (RAB5A, member RAS oncogene family)
- RAC1 (Rac family small GTPase 1)
- RPH3A (rabphilin 3A)
- SAR1A (secretion associated Ras related GTPase 1A)
- SAR1B (secretion associated Ras related GTPase 1B)
- SCAMP5 (secretory carrier membrane protein 5)
- SCAP (SREBF chaperone)
- SEC13 (SEC13 homolog, nuclear pore and COPII coat complex component)
- SEC16A (SEC16 homolog A, endoplasmic reticulum export factor)
- SEC16B (SEC16 homolog B, endoplasmic reticulum export factor)
- SEC23A (SEC23 homolog A, COPII coat complex component)
- SEC23B (SEC23 homolog B, COPII coat complex component)
- SEC23IP (SEC23 interacting protein)
- SEC24A (SEC24 homolog A, COPII coat complex component)
- SEC24B (SEC24 homolog B, COPII coat complex component)
- SEC24C (SEC24 homolog C, COPII coat complex component)
- SEC24D (SEC24 homolog D, COPII coat complex component)
- SEC31A (SEC31 homolog A, COPII coat complex component)
- SEC31B (SEC31 homolog B, COPII coat complex component)
- SEMA4C (semaphorin 4C)
- SEPTIN8 (septin 8)
- SLC17A5 (solute carrier family 17 member 5)
- SLC17A6 (solute carrier family 17 member 6)
- SLC17A7 (solute carrier family 17 member 7)
- SLC17A8 (solute carrier family 17 member 8)
- SLC18A1 (solute carrier family 18 member A1)
- SLC18A3 (solute carrier family 18 member A3)
- SLC18B1 (solute carrier family 18 member B1)
- SLC30A3 (solute carrier family 30 member 3)
- SLC32A1 (solute carrier family 32 member 1)
- SLC35D3 (solute carrier family 35 member D3)
- SLC6A17 (solute carrier family 6 member 17)
- SLC9B2 (solute carrier family 9 member B2)
- SNCA (synuclein alpha)
- SREBF1 (sterol regulatory element binding transcription factor 1)
- SREBF2 (sterol regulatory element binding transcription factor 2)
- STX17 (syntaxin 17)
- STX1A (syntaxin 1A)
- SV2A (synaptic vesicle glycoprotein 2A)
- SV2B (synaptic vesicle glycoprotein 2B)
- SV2C (synaptic vesicle glycoprotein 2C)
- SVOP (SV2 related protein)
- SYN1 (synapsin I)
- SYN2 (synapsin II)
- SYNDIG1 (synapse differentiation inducing 1)
- SYNGR2 (synaptogyrin 2)
- SYNGR3 (synaptogyrin 3)
- SYNRG (synergin gamma)
- SYP (synaptophysin)
- SYPL1 (synaptophysin like 1)
- SYT12 (synaptotagmin 12)
- SYT2 (synaptotagmin 2)
- SYT7 (synaptotagmin 7)
- SYT8 (synaptotagmin 8)
- TMEM163 (transmembrane protein 163)
- TPRG1L (tumor protein p63 regulated 1 like)
- USO1 (USO1 vesicle transport factor)
- VAMP1 (vesicle associated membrane protein 1)
- VAMP2 (vesicle associated membrane protein 2)
- VMA21 (vacuolar ATPase assembly factor VMA21)
- VTI1B (vesicle transport through interaction with t-SNAREs 1B)
- ZNRF1 (zinc and ring finger 1)
